positive regulation of receptor signaling pathway via STAT
Drosophila melanogaster, Gene Ontology annotations

Any process that activates or increases the frequency, rate or extent of receptor signaling pathway via STAT.

Identifier: GO:1904894
Synonyms: positive regulation of kinase activated-STAT cascade; positive regulation of kinase-STAT cascade; positive regulation of STAT signalling pathway; up regulation of kinase activated-STAT cascade; up regulation of kinase-STAT cascade; up regulation of STAT cascade
Parent terms: is a positive regulation of signal transduction; is a regulation of receptor signaling pathway via STAT
Regulates: positively regulates cell surface receptor signaling pathway via STAT
Child terms with annotated genes: positive regulation of receptor signaling pathway via JAK-STAT (15)
Aspect: biological process
Evidence codes: IMP mutant phenotype

Genes annotated directly (1):
- Sarm (Sterile alpha and Armadillo motif): involved in, IMP (part of antiviral innate immune response) PMID:36817462

Further genes annotated to more specific terms (15):
asrij, BRWD3, Cdk2, Cdk4, Cnot4, CycD, CycE, drn, Imp, jumu, lin-28, mask, p115, Prx4, shg
